Gtdc2
Mus musculus, miEAA, miRTarBase mature

microRNAs (2):
- mmu-miR-19b-3p
- mmu-miR-301b-3p
